Organism: Bos taurus
Source: Gene Ontology annotations
Aspect: molecular function
Evidence codes: IEA electronic annotation

Genes annotated directly (2):
- TENT4A (terminal nucleotidyltransferase 4A): enables, IEA
- TENT4B (terminal nucleotidyltransferase 4B): enables, IEA

Further genes annotated to more specific terms (6):
- FPGT
- GDPGP1 (GDP-D-glucose phosphorylase 1)
- GMPPB (GDP-mannose pyrophosphorylase B)
- RNGTT
- THG1L
- TSLIG1 (tRNA splicing ligase complex subunit 1)

GO term: guanylyltransferase activity
Catalysis of the transfer of a guanylyl group to an acceptor.
Identifier: GO:0070568
Parent terms: is a nucleotidyltransferase activity
Child terms with annotated genes: mannose-1-phosphate guanylyltransferase (GTP) activity (1); RNA guanylyltransferase activity (2); protein guanylyltransferase activity (1); fucose-1-phosphate guanylyltransferase activity (1); GDP-D-glucose phosphorylase activity (1)
